COL4A2 (Homo sapiens): relations recorded in MSigDB transcription factor motif sets

COL4A2 has its expression controlled by CBFA2T2; CBFA2T3; IRF1; IRF8; RUNX1.